# spinal muscular atrophy-progressive myoclonic epilepsy syndrome

Organism: Homo sapiens
Source: GenCC gene-disease validity submissions

Genes (1):
- ASAH1 (N-acylsphingosine amidohydrolase 1): strong (autosomal recessive, Genomics England PanelApp); strong (autosomal recessive, Labcorp Genetics (formerly Invitae)) PMID:22703880 PMID:24164096; supportive (autosomal recessive, Orphanet) PMID:22703880; definitive (autosomal recessive, G2P) PMID:22703880

Identifier: MONDO:0008045
